Organism: Homo sapiens
Source: Enrichr library DisGeNET
Set type: genes associated with a disease
Resource: https://www.disgenet.org

Genes (76):
CLRN1, LMNA, IMPG2, CA4, DHDDS, KLHL7, CRX, PDE6B, ARHGEF18, RLBP1, SLC7A14, CNGB1, TOPORS, SCAPER, CFAP418, NRL, CDHR1, PRCD, RP2, RHO, RGR, ZNF513, BBS2, ZNF408, LRAT,
TULP1, POMGNT1, RP1, MAK, RPE65, EYS, MERTK, CNGA1, OFD1, TTC8, ARL6, FSCN2, NR2E3, RDH12, NEK2, HGSNAT, AHI1, ABCA4, KIZ, PROM1, PRPF6, USH2A, TUB, SNRNP200, SPATA7,
PRPF3, PDE6A, FAM161A, BEST1, AGBL5, REEP6, CERKL, ROM1, RPGR, PRPF8, IFT140, IMPDH1, IFT172, CRB1, IDH3B, PRPH2, SEMA4A, PCARE, PRPF31, PDE6G, RBP3, RP9, SAG, PRPF4, GUCA1B,
ARL2BP

Gene list: Congenital anomaly of testis
